# ventricular compact myocardium morphogenesis

Organism: Gallus gallus
Source: Gene Ontology annotations
Aspect: biological process
Evidence codes: IEA electronic annotation

The process in which the anatomical structures of the compact cardiac ventricle muscle are generated and organized.

Genes annotated directly: involved in, IEA (5):
- LRP2 (LDL receptor related protein 2)
- POU4F1 (POU class 4 homeobox 1)
- NOG (noggin)
- DSP (desmoplakin)
- BMPR1A (bone morphogenetic protein receptor type 1A)

Identifier: GO:0003223
Parent terms: is a ventricular cardiac muscle tissue morphogenesis
